Organism: Caenorhabditis elegans
Source: Gene Ontology annotations
Aspect: biological process
Evidence codes: IGI genetic interaction

Genes annotated directly (1):
- rsp-6 (putative splicing factor, arginine/serine-rich 6): involved in, IGI with WB:WBGene00003004 PMID:18946043

GO term: regulation of termination of DNA-templated transcription
Any process that modulates the frequency, rate, extent, or location of DNA-templated transcription termination, the process in which transcription is completed; the formation of phosphodiester bonds ceases, the RNA-DNA hybrid dissociates, and RNA polymerase releases the DNA.
Identifier: GO:0031554
Synonyms: regulation of DNA-dependent transcription, termination; regulation of DNA-templated transcription, termination; regulation of transcription termination, DNA-dependent
Parent terms: is a regulation of protein-containing complex disassembly; is a regulation of RNA biosynthetic process
Regulates: regulates DNA-templated transcription termination
